Gene set: Superior colliculus, optic layer
Species: Mus musculus
Database: Enrichr library Allen Brain Atlas
Set type: genes expressed above or below the brain average in a brain structure
Resource: http://www.brain-map.org/

Up-regulated or higher (301):
Tktl2, Cplx3, Mfsd1, Rnase11, Tgfb1, Pkhd1l1, Lrrc18, Adam28, Krt6b, Ccnl1, Or6n1, Myocd, Slc14a2, Dusp22, Tmem52, Hgd, Otx2, Zfp41, Dydc1, Zfp467, Clec4g, Ehf, Tchhl1, Igsf3, Casp2,
Rpl27, Ms4a8a, Chrna3, Polr2c, Slc6a12, Fsip2, Tigd2, Tmem40, Hp, Kcnd1, Chlsn, Tnfrsf14, Or6a2, Ildr1, Dnajc5g, Col4a5, Zfpm2, Nfkb2, Id3, Sp1, Gabrr1, Or9a2, Rhcg, Cop1, Lpxn,
Axin2, Egflam, Mzt1, Mall, ZNF558, Casp8, Slc35f2, C16ORF72, Pgpep1l, Anxa1, CXORF23, Nyx, Gpr179, Spo11, OR1S1, S100a6, OR5J2, Slc25a29, Ctnnb1, Ovch2, SLCO1B3, Tlcd2, Slc10a2, Zfp689, Or4n5,
Tbpl2, C19ORF18, Lef1, Crygd, Serpina11, Wdr73, Tmem236, Krt36, Rfx4, OR3A3, Kcnd3, LOC102723903, Krtap15-1, Slc25a41, Ppy, Rorb, UGT2B7, Wasf3, Chrna9, Cdh19, Kat2b, Npb, Oplah, Wwtr1, Lims2,
Pyroxd2, Tbc1d25, Sycp3, Fcgbp, Rsad2, Gins2, Rhoc, Terb1, Lcn9, Fam162b, Cxcl2, Ms4a3, Kif6, Lypd6, Rsbn1l, ZNF778, Gpr33, Ccr2, Gtf3a, Abcc4, C11ORF88, Sox14, Kremen2, OR1L6, Cog8,
Tut4, Riiad1, Dsg4, Slc17a4, Phldb2, Frem2, Gnat2, Tmtc4, Ugt3a1, SLFN12L, Tnfsf18, Tpd52l1, Yes1, Chchd4, Gpr55, Papln, Ramp1, Gldn, Chrnb3, Aloxe3, CYP2C9, Gdf15, Slc5a12, Tbc1d21, Rptn,
Stag2, Slc16a3, Morn2, Or6s1, Lct, Gys2, Atp5mc1, Ptchd3, Npnt, Adap2, Dock7, Cxxc4, Rhbg, Dock11, Cdhr1, Smc4, Gfer, Elmod2, Spopl, Cd3g, P2rx2, Gpr141, Fbxl7, Fam151b, Cecr2,
Ubqln2, Ogg1, C2ORF61, Srd5a1, Bnc2, Neurl2, Aqp2, Slc2a9, Thbs1, Tacr2, Zfp64, Igfals, Slc11a1, Or56a4, Marchf4, Ddo, Lcn2, Unc13d, Msr1, Dennd4c, Edn1, Fcrl1, Pla2g1b, Acer3, Pygl,
Ifitm3, Crybb3, Fcgrt, Mesp1, Lrrtm2, Samd11, Qrich2, Ccin, Prkag3, Ly86, Chmp6, Amhr2, Tph1, Myo1h, Zfp800, Txndc8, Septin1, Or11h6, Tyrp1, Cib1, Tex11, Fzd6, Angpt4, Itga8, Actn2,
Gpr22, Eppin, Arhgap29, Sec61b, CXORF66, Gabrr2, Atp7b, Pigv, Slc5a8, Id1, Pde3a, Cd84, Rnase13, Slc2a2, ZNF726, Nlrp9b, Scarf1, Ccl25, Or13j1, Tceal7, Abcb7, Shbg, ZNF616, Rab33a, Tmem132c,
Krt71, Stx3, ZNF804B, Prps1l1, Rfx6, Fbxl12, Pkhd1, Ripor3, Trem1, Il36a, Cyp7b1, Or1b1, Mei4, Pde6c, C2cd4c, Prss27, Tmbim4, Dpy19l2, Vsig10l, Mrc1, Minpp1, Tbx22, Slc7a11, Rnf111, Lrit1,
Adgrf4, Gpr161, Or52d1, Kcng2, Loxl2, Klf2, Lrrc69, Prss45, Nek8, Adh4, Slc67a1, Lman1l, Gc, Patl2, Fsip1, Cidea, ZNF606, Smarca4, Vezf1, Lrrtm4, ZNF566, Plac8l1, Mpl, Slc25a43, Lrrk1,
Sirt1

Down-regulated or lower (300):
Abcd4, Abhd16a, Abhd2, Abhd3, Abraxas2, Acads, Actn4, Adrm1, Als2, Ap3s1, Apom, Appbp2, Arhgdia, Arhgdig, Ascc2, Atg4a, Atp11b, Rad54l, Aurkb, B3gnt8, B4galt5, Bag2, Bbox1, Bcl2l2, Bcl7c,
Bfar, Bid, C14ORF37, C17ORF70, C19ORF43, C19ORF47, C1ORF116, C1qbp, C3ORF38, C6ORF203, C9ORF16, Cant1, Capza1, Carm1, Cbr1, Ccdc137, Cd1d1, Cd8b1, Cd99l2, Cdc34, Cdc42ep1, Cdca7, Cdo1, Cela1, Cfap263,
Cfap68, Chchd5, Clptm1l, Cltb, Cnih2, Cnot1, Cntn1, Col4a2, Comtd1, Cops8, Cpsf3, Crh, Cs, Csnk2b, Csrnp2, Ctnnbip1, Cxcl16, Dad1, Dbnl, Dhcr7, Dhrs7, Dlk1, Dlx1, Dnaja4, Dnajb4,
Dpf2, Drc3, Dscam, E2f3, E2f4, Edf1, Egr4, Eif2b4, Eif3b, Eif4a3, Eloc, Enox2, Ensa, Entpd6, Eps15l1, Ercc4, Erp29, Evi2b, F2, Fam162a, Fam199x, Fbxl4, Fbxo8, Fdps, Fgd2,
Fis1, Fkbp3, Foxb1, Galnt11, Gfi1b, Gmfb, Gng11, Gpr137, Gtf2b, Gtf2h2, Gtf3c6, Guca1b, Haus8, Heatr1, Hdc, Hinfp, Hip1, Hlcs, Hmg20b, Homer2, Hsd17b13, Ift52, Ikbkb, Ikzf3, Ilkap,
Ipo13, Isg15, Itgb1bp1, Jkamp, Kcnv2, Kdg4, Khk, KIAA0895, Kifc1, Kin, Kmt5c, Krt23, Kti12, L2hgdh, Larp1, Lcmt1, Lgals8, Lig1, Lime1, Lmo7, Lrrn2, Lsm4, Mapre1, Marco, Marveld2,
Mcee, Mcrs1, Mef2b, Mettl6, Mical2, Mid1, Mlf1, Mns1, Mpnd, Mrpl12, Mrpl20, Mrps12, Mrps18b, Mrps22, Mrps28, Mrps5, Mvd, Myh4, N4bp2l1, Naa10, Naa16, Ncstn, Negr1, Nfkbie, Nit2,
Nle1, Nol11, Nol12, Nol3, Nr4a2, Nsd1, Nsun2, Nucb2, Nudt1, Nudt21, Nup43, Odf2l, Olfml2b, Oma1, Os9, Osgin1, Paics, Pcdh17, Pdgfa, Peli3, Pex5, Pfdn2, Phkb, Plaat3, Plbd1,
Plekha1, Pnpo, Poc5, Polr3c, Ppcs, Prelid3b, Prkca, Prkci, Prkcsh, Ptgr2, Rab3b, Rabl2, Rala, Rcsd1, Retreg1, Rexo2, Rfk, Riox2, Rmnd1, Rnd3, Rnf115, Rpn1, Rpp14, Rps12, Rps13,
Rps19, Rps6kl1, Saa1, Sbno1, Sdf2, Setd5, Sf3a1, Sfrp2, Sh3bp5l, Sirt5, Slamf7, Slbp, Slc25a22, Slc26a8, Slc35b2, Slc41a3, Smg5, Smurf1, Snrnp27, Spryd4, Stn1, Syt4, Tbc1d10b, Tbrg4, Tbxas1,
Tcta, Tead2, Terf1, Tfcp2, Tfpt, Thoc3, Thop1, Thra, Timm50, Tipin, Tmed4, Tmem125, Tmem147, Tmem184b, Tmem186, Tmem218, Tmem50b, Tmlhe, Tomm6, Lcp1, Tpp1, Tppp3, Trmt5, Trmt6, Txn1,
Txndc5, Uap1, Ube2a, Ube2v1, Ubl5, Uggt2, Ugp2, Uso1, Usp16, Usp48, Utp6, Vat1, Vkorc1l1, Vps37c, Vps54, Vps72, Wnt4, Xrcc6, Yap1, Zdhhc20, Zfp148, Zfp410, Zfp654, Zfp750, Zmat5
